Gene list: Syncamptodactyly scoliosis
Species: Homo sapiens
Database: Enrichr library Rare Diseases AutoRIF Gene Lists
Set type: genes associated with a disease
Resource: https://amp.pharm.mssm.edu/geneshot/

Genes (115):
SCD, TNF, RHO, TRIO, FXN, DLL3, SRI, COL6A1, DAP, BAD, C3, COL1A1, TGFB1, MYH7, NSF, POLE, COIL, IVD, KY, MTNR1B, CRLF1, MCC, MIP, ACE, C2,
LMNA, INHA, PTPN11, ATR, SCT, FBN2, TBX6, PTH, APP, STRAP, CAD, STAT3, SH3TC2, COL2A1, LIF, SMN1, HES7, PIEZO2, SHD, CAST, PMP22, TES, MATN1, C5, TPM3,
BROX, CIC, MAK, BMP2, RUNX2, IDE, SMS, SELENON, ARC, MSC, RAN, ROBO3, LFNG, FH, PTS, GFAP, MARCO, MECP2, NMS, PRKN, RYR1, NF1, REN, FBN1, MTOR,
FLNB, LBX1, ESR2, IGF1, GK, ACR, MTM1, ESR1, KIT, COL1A2, MALL, VDR, RYR3, DMD, RIOX2, ITCH, MSN, BCR, NTM, LBP, PIK3CA, C7, GAA, NSD1, HP,
ATM, SOX9, IL6, TGFB2, VIP, TRPV4, C6, KCNJ2, MAL, TGFBR2, FEV, LAT, MYH3, RYR2, LSS
